Gene set: CEREBROSPINAL FLUID T-TAU LEVELS IN NORMAL COGNITION
Species: Homo sapiens
Database: Enrichr library GWAS Catalog 2025
Set type: genes mapped to variants associated with a trait
Resource: https://www.ebi.ac.uk/gwas

Genes (15):
CEP170B IRX1 WDR5 FSHR CLBA1 ADAMTS16 CDCA4 AHNAK2 LRP6 SRRM4 STON1-GTF2A1L BCL2L14 PLD4 ETV6 BRD3
